Organism: Homo sapiens
Source: Harmonizome dataset PFOCR Pathway Figure Associations 2024
Set type: pathway
Association: protein-pathway associations extracted from figures in published literature
Measurement: association by literature curation

Genes (11):
- TNF (tumor necrosis factor)
- CASP10 (caspase 10)
- AVEN (apoptosis and caspase activation inhibitor)
- BAX (BCL2 associated X, apoptosis regulator)
- CST5 (cystatin D)
- CARD8 (caspase recruitment domain family member 8)
- BAD (BCL2 associated agonist of cell death)
- SRPX (sushi repeat containing protein X-linked)
- NLRP1 (NLR family pyrin domain containing 1)
- CASP9 (caspase 9)
- COL11A2 (collagen type XI alpha 2 chain)

Gene set: PMC2844056__F7
Genes involved in cell-cell signaling significantly associated with ERbreast cancer cells in response to AA (Pathway Figure Optical Character Recognition, )
Study: PMC2844056
Link: https://pfocr.wikipathways.org/figures/PMC2844056__F7.html
